Organism: Homo sapiens
Source: Enrichr library Elsevier Pathway Collection
Set type: genes taking part in a curated pathway
Resource: http://www.transgene.ru/disease-pathways/

Genes (23):
AKT1, BCL2, BIRC5, CEBPA, ETV6, FOXO3, GSK3B, HES1, JAK2, LCN2, LYN, MAP3K1, MAPK8, MCL1, MTOR, PCBP2, PTGS2, RB1, REL, SET, SRC, STAT5A, TP53

Gene set: Proteins Involved in Chronic Myeloid Leukemia
